microRNA set: P00003 Alzheimer disease amyloid secretase pathway
Species: Mus musculus
Database: miEAA, miRWalk Pathways mature

microRNAs (35):
- mmu-miR-297a-5p
- mmu-miR-149-5p
- mmu-let-7b-5p
- mmu-miR-30e-5p
- mmu-miR-143-3p
- mmu-miR-362-5p
- mmu-miR-124-3p
- mmu-miR-195a-5p
- mmu-miR-141-3p
- mmu-miR-19b-3p
- mmu-miR-20a-5p
- mmu-miR-200c-3p
- mmu-miR-328-3p
- mmu-miR-17-5p
- mmu-miR-106b-5p
- mmu-miR-34b-5p
- mmu-miR-324-3p
- mmu-miR-181a-5p
- mmu-miR-340-5p
- mmu-miR-24-3p
- mmu-miR-7b-5p
- mmu-miR-135a-5p
- mmu-miR-425-5p
- mmu-miR-9-5p
- mmu-miR-200b-3p
- mmu-miR-136-5p
- mmu-miR-223-3p
- mmu-miR-298-5p
- mmu-miR-301b-3p
- mmu-miR-145a-5p
- mmu-miR-541-5p
- mmu-miR-15a-5p
- mmu-miR-16-5p
- mmu-miR-26a-5p
- mmu-miR-190a-5p
